Organism: Homo sapiens
Source: Harmonizome dataset HMDB Metabolites of Enzymes
Set type: metabolite
Association: protein-metabolite associations by manual literature curation
Measurement: association by literature curation

Genes (50):
- PIGF (phosphatidylinositol glycan anchor biosynthesis class F)
- PIGK (phosphatidylinositol glycan anchor biosynthesis class K)
- PIGY (phosphatidylinositol glycan anchor biosynthesis class Y)
- PIGB (phosphatidylinositol glycan anchor biosynthesis class B)
- PIGQ (phosphatidylinositol glycan anchor biosynthesis class Q)
- GLTP (glycolipid transfer protein)
- SGMS1 (sphingomyelin synthase 1)
- CD1A (CD1a molecule)
- GBA2 (glucosylceramidase beta 2)
- PIGC (phosphatidylinositol glycan anchor biosynthesis class C)
- CD1B (CD1b molecule)
- PIGW (phosphatidylinositol glycan anchor biosynthesis class W)
- SMPD2 (sphingomyelin phosphodiesterase 2)
- LBP (lipopolysaccharide binding protein)
- CPTP (ceramide-1-phosphate transfer protein)
- GLTPD2 (glycolipid transfer protein domain containing 2)
- SMPD4 (sphingomyelin phosphodiesterase 4)
- GM2A (ganglioside GM2 activator)
- CD1C (CD1c molecule)
- PIGM (phosphatidylinositol glycan anchor biosynthesis class M)
- PIGP (phosphatidylinositol glycan anchor biosynthesis class P)
- SMPD3 (sphingomyelin phosphodiesterase 3)
- PIGX (phosphatidylinositol glycan anchor biosynthesis class X)
- ENPP7 (ectonucleotide pyrophosphatase/phosphodiesterase 7)
- GPAA1 (glycosylphosphatidylinositol anchor attachment 1)
- PIGG (phosphatidylinositol glycan anchor biosynthesis class G (EMM blood group))
- PIGO (phosphatidylinositol glycan anchor biosynthesis class O)
- PIGA (phosphatidylinositol glycan anchor biosynthesis class A)
- PIGN (phosphatidylinositol glycan anchor biosynthesis class N)
- CD1D (CD1d molecule)
- SAMD8 (sterile alpha motif domain containing 8)
- B3GALT5 (beta-1,3-galactosyltransferase 5)
- PSAP (prosaposin)
- PIGV (phosphatidylinositol glycan anchor biosynthesis class V)
- PIGS (phosphatidylinositol glycan anchor biosynthesis class S)
- PLEKHA8 (pleckstrin homology domain containing A8)
- GBGT1 (globoside alpha-1,3-N-acetylgalactosaminyltransferase 1 (FORS blood group))
- PIGH (phosphatidylinositol glycan anchor biosynthesis class H)
- PIGT (phosphatidylinositol glycan anchor biosynthesis class T)
- B3GNT5 (UDP-GlcNAc:betaGal beta-1,3-N-acetylglucosaminyltransferase 5)
- SMPD1 (sphingomyelin phosphodiesterase 1)
- SGMS2 (sphingomyelin synthase 2)
- PIGU (phosphatidylinositol glycan anchor biosynthesis class U)
- NPC2 (NPC intracellular cholesterol transporter 2)
- CD1E (CD1e molecule)
- PIGZ (phosphatidylinositol glycan anchor biosynthesis class Z (Gwada blood group))
- PIGL (phosphatidylinositol glycan anchor biosynthesis class L)
- PLEKHA8P1 (pleckstrin homology domain containing A8 pseudogene 1)
- PLCD3 (phospholipase C delta 3)
- B3GAT1 (beta-1,3-glucuronyltransferase 1)

Set: SM(d18:0/16:1(9Z)(OH))
Link: http://www.hmdb.ca/metabolites/HMDB13463
